M14 non-peptidase homologs (M14-NPH)
Drosophila melanogaster, FlyBase gene groups

Identifier: FBgg0001495
Parent terms: subgroup of Metallo-type non-peptidase homologs (M-NPH); subgroup of Peptidase family m14 (M14)

Members (2):
- CG42264 (uncharacterized protein)
- CG8945 (uncharacterized protein)
